# sterol biosynthetic process (GO:0016126)

Organism: Mus musculus
Source: miEAA, GO Annotations indirect mature

microRNAs (27):
mmu-miR-1187, mmu-miR-136-5p, mmu-miR-181b-5p, mmu-miR-1894-3p, mmu-miR-1970, mmu-miR-26a-5p, mmu-miR-297a-5p, mmu-miR-29a-3p, mmu-miR-29b-3p, mmu-miR-29c-3p, mmu-miR-30e-5p, mmu-miR-329-3p, mmu-miR-34b-5p, mmu-miR-362-3p, mmu-miR-377-3p, mmu-miR-466a-5p, mmu-miR-466d-5p, mmu-miR-466e-5p, mmu-miR-466f-3p, mmu-miR-466i-5p, mmu-miR-466k, mmu-miR-466l-5p, mmu-miR-466m-3p, mmu-miR-466o-3p, mmu-miR-466p-5p,
mmu-miR-599, mmu-miR-96-5p
